Organism: Arabidopsis thaliana
Source: Gene Ontology annotations
Aspect: molecular function
Evidence codes: EXP inferred from experiment; IEA electronic annotation

Genes annotated directly (4):
- AT5G06450 (Polynucleotidyl transferase, ribonuclease H-like superfamily protein): enables, EXP PMID:28463111; IEA
- EMB2730 (Ribonuclease II/R family protein): enables, IEA
- AT3G11770 (Polynucleotidyl transferase, ribonuclease H-like superfamily protein): enables, EXP PMID:28463111; IEA
- AT5G48350 (Polynucleotidyl transferase, ribonuclease H-like superfamily protein): enables, IEA

GO term: exoribonuclease II activity
Catalysis of the reaction: RNA + H2O = 5'-phosphomononucleotides. Cleaves RNA in the 3' to 5' direction.
Identifier: GO:0008859
Synonyms: RNase II activity
Parent terms: is a 3'-5'-RNA exonuclease activity
